# large cell neuroendocrine carcinoma

Organism: Mus musculus
Source: Alliance of Genome Resources disease annotations
Evidence codes: IEA electronic annotation

A lung large cell carcinoma that derives from neuroendocrine cells.

Associated genes (1):
- Slc7a5 (solute carrier family 7 (cationic amino acid transporter, y+ system), member 5): marker via orthology, IEA based on SLC7A5 (Hsa)

Identifier: DOID:0050872
Parent terms: is a large cell carcinoma; is a lung large cell carcinoma
